# Unilateral Breast Neoplasms

Organism: Homo sapiens
Source: DisGeNET, all sources
Class: Neoplastic Process

Score 0.1 to 0.3 (1):
- BRCA1 (BRCA1 DNA repair associated)

Score below 0.1, mostly text-mined (6):
- BRCA2 (BRCA2 DNA repair associated)
- ATM (ATM serine/threonine kinase)
- ERBB2 (erb-b2 receptor tyrosine kinase 2)
- PGR (progesterone receptor)
- TP53 (tumor protein p53)
- PALB2 (partner and localizer of BRCA2)

UMLS: C4018978
